Relations of Homo sapiens ZFP3 in MSigDB transcription factor motif sets, through Pathway Commons

ZFP3 has its expression controlled by ELK1; GABPA; GABPB2; TCF3.